PERK-mediated unfolded protein response
Danio rerio, ZFIN single-gene phenotypes, by affected structure or process

The series of molecular signals mediated by the endoplasmic reticulum membrane stress sensor PERK (PKR-like ER kinase). Begins with activation of PERK in response to endoplasmic reticulum (ER) stress and ends with regulation of a downstream cellular process, e.g. transcription. The main substrate of PERK is the translation initiation factor eIF2alpha. Serine-phosphorylation of eIF2alpha by PERK inactivates eIF2alpha and inhibits general protein translation. In addition, eIF2alpha phosphorylation preferentially increases the translation of selective mRNAs such as ATF4 (activating transcription factor 4), which up regulates a subset of UPR genes required to restore folding capacity.

Identifier: GO:0036499
Synonyms: endoplasmic reticulum unfolded protein response; PERK signaling; PERK branch of UPR; PKR-like ER kinase signal transduction; UPR signaling by PERK stress sensor
Parent terms: is a ER-nucleus signaling pathway; is a endoplasmic reticulum unfolded protein response; is a integrated stress response signaling
Aspect: biological process

Genes whose perturbation gives this phenotype (1):
- tars1 (threonyl-tRNA synthetase 1): (increased occurrence) tars1<rj36/rj36> ZDB-PUB-211027-3
